# monoatomic anion transmembrane transport

Organism: Arabidopsis thaliana
Source: Gene Ontology annotations
Aspect: biological process
Evidence codes: IEA electronic annotation

The process in which a monoatomic anion is transported across a membrane. Monatomic anions (also called simple anions) are negatively charged ions consisting of exactly one atom.

Genes annotated directly: involved in, IEA (17):
- ALMT12 (aluminum-activated, malate transporter 12)
- ALMT9 (aluminum-activated malate transporter 9)
- AT1G20816 (outer envelope pore-like protein)
- AT1G25480 (aluminum activated malate transporter family protein)
- AT1G76405 (outer envelope pore 21B-like protein)
- AT3G27930 (beta-galactosidase)
- AT5G37610 (Eukaryotic porin family protein)
- OZS1 (C4-dicarboxylate transporter/malic acid transport protein)
- SLAH1 (SLAC1 homologue 1)
- SLAH2 (SLAC1 homologue 2)
- SLAH3 (SLAC1 homologue 3)
- SLAH4 (SLAC1 homologue 4)
- VDAC1 (voltage dependent anion channel 1)
- VDAC2 (voltage dependent anion channel 2)
- VDAC3 (voltage dependent anion channel 3)
- VDAC4 (voltage dependent anion channel 4)
- VDAC5 (voltage dependent anion channel 5)

Further genes annotated to more specific terms (13):
AT2G41705, AT2G45870, AT3G45700, AT3G45710, AT3G61320, AT5G33280, CCC1, CLC-A, CLC-B, CLC-C, CLC-D, CLC-E, CLC-F

Identifier: GO:0098656
Synonyms: anion transmembrane transport
Parent terms: is a monoatomic anion transport; is a monoatomic ion transmembrane transport
Child terms with annotated genes: chloride transmembrane transport (12); fluoride transmembrane transport (1)
